Organism: Homo sapiens
Source: Enrichr library GTEx Tissues V8 2023
Set type: genes expressed above or below average in a tissue or tissue sample
Resource: https://gtexportal.org/home/

Up-regulated or higher (100):
OR9G4, CD1C, HYAL2, PITPNM3, TLX1, CD19, CD79B, CXCL13, CCL14, ABI3, EXOC3L1, EMID1, CSF1R, NOS3, MPEG1, CCL24, GSDMD, FASLG, CD72, PDE2A, NOX5, OR5AK2, IL10RA, LILRA4, NLRC3,
ITGAD, CD4, BANK1, FES, NPY1R, OR2AJ1, CD5L, SLC9A5, P2RY6, FAM9C, SIGLEC12, BTN3A3, PDE6G, S100Z, PATL2, STAB2, HYAL1, ANXA2R, CD8A, BTN3A1, C1QC, VCAM1, TMC8, CCM2L, CD1D,
FCRL1, LRTM1, GAB3, TTC24, PARP15, FCRL3, LILRB5, CPLX3, PDLIM2, GDPD5, NR5A1, EPHA8, MZB1, CD200R1, CARD9, FLI1, HMOX1, SPIC, P2RX5, CD163L1, FHOD1, PRR5L, STAB1, HLA-F, SCN11A,
CRIPTO, CNR2, CDCP2, FCRL2, TMEM26, DNASE1L3, BTN3A2, CABP4, PRR5, CXCR5, LILRB1, RENBP, P3H2, CXCL6, PSTPIP2, GDPD2, MS4A7, TRAPPC3L, C1QB, C1QA, CSAG2, KAZALD1, HLA-DOB, ACKR5, FGD2

Gene list: Spleen Male 60-69
